GO term: polyspecific organic cation:proton antiporter activity
Species: Homo sapiens
Database: Gene Ontology annotations
Description: Enables the transfer of various organic cations in exchange for a proton, according to the reaction: H+(out) + organic cation(in) = H+(in) + organic cation(out). The transported substrates are usually toxic molecules, drugs and xenobiotics.
Identifier: GO:0140968
Parent terms: is a proton transmembrane transporter activity; is a antiporter activity
Aspect: molecular function
Evidence codes: IDA direct assay; IEA electronic annotation

Genes annotated directly (2):
- SLC47A1 (solute carrier family 47 member 1): enables, IDA PMID:16330770; IDA PMID:17509534; IEA
- SLC47A2 (solute carrier family 47 member 2): enables, IDA PMID:16807400
